microRNA set: PROM1
Species: Homo sapiens
Database: miEAA, miRTarBase mature

microRNAs (13):
hsa-miR-4452 hsa-miR-200b-5p hsa-miR-3156-5p hsa-miR-514b-5p hsa-miR-513c-5p hsa-miR-6817-3p hsa-miR-130b-5p hsa-miR-6873-3p hsa-miR-7110-3p hsa-miR-4753-3p hsa-miR-183-3p hsa-miR-487b-5p hsa-miR-142-3p
